# CREBZF (CREB/ATF bZIP transcription factor)

Organism: Homo sapiens
Source: ChEA3 tissue library, other lower GI
Content: genes co-expressed with the factor in samples of this tissue

Co-expressed genes (300):
PHF10, UBA5, CD46, SRSF6, SRSF1, HNRNPK, SRP9, GOLGA8N, FAR1, PRPF39, MYSM1, CGGBP1, TTC14, PDCD6IP, RAB14, FAM111A, PCMTD1, PCMTD2, C2CD5, ORMDL1, FAM8A1, PAN3, FMR1, CMTR2, TMEM123,
LEMD3, ZDHHC17, RCOR3, WSB1, FBXO11, SFPQ, MBTD1, SLC25A36, UBA3, ZNF655, SCOC, DDX3X, DDX17, PPP4R3B, FAM76B, SLC25A40, FBXO3, NDFIP1, TRAPPC13, HNRNPH2, POLI, CH17-258A22.4, CPOX, ZRANB2, TIA1,
PAIP1, SLC25A46, SRSF10, ZNF700, SYPL1, HNRNPA2B1, ZNF24, INTS6L, CLDN12, SCARB2, HMGN1, CBFB, ZNF664, HP1BP3, FAM199X, YTHDC2, GABPA, BMI1, PUM2, ZBTB1, CPSF6, RABGGTB, TWF1, DDHD2, MARCHF5,
MICU2, MIS12, SLC35B3, RNF146, PLEKHF2, STXBP3, DYNC1LI2, UBE2D3, CNOT6, AP1S2, DCK, SF3B1, CLK1, AGL, IPO7, G3BP2, CPNE3, NHLRC3, LANCL1, RAD23B, DCAF17, RANBP6, XPO1, TMEM168, SACM1L,
ZNF770, YWHAZ, LIG4, DMTF1, ACTR2, GPCPD1, ZNF146, PRDM10, ZBTB26, ZMYND11, RNF139, FUBP1, PPP3R1, FNBP1L, HNRNPH1, THOC1, TRAPPC6B, TASOR, IMPACT, ZNF182, RP11-488L18.4, SLC35A1, SNX14, AZIN1, WDR26,
ZC3H7A, YAP1, PTBP3, IGIP, FAM20B, ATAD1, FBXL3, UHMK1, GOLGA8J, PABIR2, MTX3, ZFAND5, CNOT8, HNRNPU, IQCB1, CDC50A, PPP1CB, ZBTB33, CASD1, ARF6, SLC30A9, BIRC2, CCNJ, FBXO28, BBS10,
DHX15, OGT, HNRNPA3, PURB, LYPLA1, PPM1A, ZNF117, SLC19A2, PNRC2, RCHY1, IREB2, DLD, SMAD4, UBQLN1, DPY19L3, FBXW2, PPP3CB, ETV3, TIAL1, NFYA, TOMM70, PRKAR1A, STT3B, MARCHF7, SUPT7L,
SPIN3, PPP4R3A, BCLAF1, CD164, CLK4, GTF2A1, TAS2R20, SERP1, PAFAH1B1, ELMOD2, SYNCRIP, TARBP1, VPS36, PAXBP1, FGFR1OP2, SMARCAD1, TIGD7, GTF2H2C_2, CEPT1, PPTC7, ZNF326, BNIP2, AGPS, USPL1, UBA6,
CTD-2623N2.3, NUP54, EPM2AIP1, GOLT1B, TNKS2, RBM26, NFYB, RBAK, CHUK, HS2ST1, DCUN1D4, ARMCX3, TMX3, NXT2, HNRNPH3, LRRC70, ZBTB6, DPP8, KCTD9, NPEPPS, SCML1, COPS2, TMED2, ZNF711, NUDT21,
TP53INP1, IFT80, TMEM181, MSANTD2, ZNF33A, PRKAA1, PDIK1L, RAB10, ETNK1, SS18, TRIM60P18, GRSF1, MFSD8, BTBD1, PJA2, GNPDA2, TMEM263, LAMTOR3, G3BP1, PTAR1, ZFP62, TAF5, TRMT13, VPS26A, LONRF1,
FHIP2A, ZNF83, MFN1, RB1, USO1, TRMT1L, SMIM13, TBC1D15, ZNF12, TM9SF3, CHIC1, UBL3, GXYLT1, PLPP6, TAS2R6P, ALG6, CALM2, MSL2, ZDHHC20, SLC35A5, TMED7, MANEA, TENT2, RPRD1A, CCDC82,
YES1, SMIM15, TLK1, DCLRE1A, CERT1, SPCS3, ZNF25, LYSMD3, UBP1, PPP4R1L, RBM27, ZNF572, CYYR1, OGA, ZXDB, RAB5A, KLHL12, CLDND1, RRM2B, INTS2, RBM18, TTC13, YOD1, CTD-2331H12.5, SMARCA5
